adult external prothorax
Drosophila melanogaster, FlyBase phenotype annotations (phenotypic class, or the anatomical structure affected)

All external features of the first adult thoracic segment.

Identifier: FBbt:00004558
Parent terms: is a segmental subdivision of adult integument; part of adult prothoracic segment; part of adult external thorax
Child terms with annotated genes: pronotum (29); adult ventral external prothorax (1)

Genes whose perturbation gives this phenotype (1):
- Pc (Polycomb): Pc<3> (ectopic) PMID:17916346

Further genes annotated to more specific terms (29):
- Stat92E (Signal-transducer and activator of transcription protein at 92E)
- unp (unexpanded)
- brm (brahma)
- sc (scute)
- Antp (Antennapedia)
- defl (deflated)
- hid (head involution defective)
- Sy (Stubby)
- Su(var)3-7 (Suppressor of variegation 3-7)
- E(z) (Enhancer of zeste)
- IKKepsilon (I-kappaB kinase epsilon)
- sna (snail)
- Rala (Ras-like protein A)
- H (Hairless)
- ph-d (polyhomeotic distal)
- dsh (dishevelled)
- Scr (Sex combs reduced)
- neb (nebbish)
- mir-bft (bereft)
- Nab2 (Nuclear polyadenosine RNA-binding 2)
- Hcf (Host cell factor)
- gig (gigas)
- Hsp83 (Heat shock protein 83)
- ac (achaete)
- Ras64B (Ras oncogene at 64B)
- lfl (little fly-like)
- corto (corto)
- ph-p (polyhomeotic proximal)
- Np (Notopleural)
